Mantle
Homo sapiens, Enrichr library Jensen TISSUES

Set type: genes or proteins expressed in a tissue or cell type
Resource: http://tissues.jensenlab.org/

Genes (28):
CCND1, SIX3, CD22, SLC35B2, FUCA1, SPG7, HEBP1, SOWAHA, PAM16, TMEM79, GBA1, SOX11, PPY, NUB1, GCG, MIR1293, ISL1, TNFRSF11A, CR2, MME, HYLS1, CD5, MGAM, SPN, BCL6,
CD19, CD40LG, CD38
